# sulfate transmembrane transport

Organism: Xenopus tropicalis
Source: Gene Ontology annotations
Aspect: biological process
Evidence codes: IBA biological aspect of ancestor; IEA electronic annotation

The directed movement of sulfate across a membrane.

Genes annotated directly (1):
- slc26a3.3 (solute carrier family 26 member 3 gene 3): acts upstream of or within, IEA

Genes annotated directly: acts upstream of or within, IEA | involved in, IBA (7):
- slc26a11 (solute carrier family 26 (anion exchanger), member 11)
- slc26a4.3 (solute carrier family 26 member 4 gene 3)
- slc26a2 (solute carrier family 26 member 2)
- slc26a1 (solute carrier family 26 (anion exchanger), member 1)
- slc26a5 (solute carrier family 26 member 5)
- slc26a6 (solute carrier family 26 member 6)
- slc26a3.2 (solute carrier family 26 member 3)

Genes annotated directly: involved in, IBA (9):
- cd151 (CD151 molecule (Raph blood group))
- LOC105947015 (solute carrier family 26 member 6-like)
- slc13a1 (solute carrier family 13 member 1)
- slc13a4l (solute carrier family 13 member 4 like)
- slc26a10 (solute carrier family 26 member 10)
- slc26a2.2 (solute carrier family 26 (sulfate transporter), member 2, gene 2)
- slc26a3 (solute carrier family 26, member 3, gene 1)
- slc26a4l (solute carrier family 26 member 4 like)
- slc26a7 (solute carrier family 26 (anion exchanger), member 7)

Identifier: GO:1902358
Synonyms: sulphate transport
Parent terms: is a inorganic anion transport; is a transmembrane transport; is a sulfur compound transport
